Organism: Candidozyma auris
Source: Gene Ontology annotations
Aspect: biological process
Evidence codes: IEA electronic annotation

Genes annotated directly (2):
- CJI97_005081: acts upstream of or within, IEA
- CJI97_001705: acts upstream of or within, IEA

GO term: glutathione biosynthetic process
The chemical reactions and pathways resulting in the formation of glutathione, the tripeptide glutamylcysteinylglycine, which acts as a coenzyme for some enzymes and as an antioxidant in the protection of sulfhydryl groups in enzymes and other proteins.
Identifier: GO:0006750
Synonyms: glutathione anabolism; glutathione biosynthesis; glutathione formation; glutathione synthesis
Parent terms: is a glutathione metabolic process; is a nonribosomal peptide biosynthetic process; is a modified amino acid biosynthetic process; is a sulfur compound biosynthetic process
